Organism: Homo sapiens
Source: GTRD 20.06 (part 3 of 3)
Method: at least one ChIP-seq meta-cluster of the factor in the promoter, -1000 to +100 bp from the transcription start site

Bound genes, continued:
NCKAP1, NCOA3, NCOA7, NCOR2, NDC80, NDEL1, NDRG1, NDRG2, NDST1, NDST2, NDUFA12, NDUFA13, NDUFA2, NDUFA5, NDUFA7, NDUFAF1, NDUFAF2, NDUFAF5, NDUFAF6, NDUFB5, NDUFC1, NDUFC2, NDUFC2-KCTD14, NDUFS2, NDUFS3,
NDUFS7, NDUFV2, NDUFV3, NEAT1, NEBL, NECAB1, NECAB2, NECTIN3, NEDD4, NEDD4L, NEK10, NEK2, NEK6, NEK7, NELFA, NELFB, NELFCD, NEMP1, NEU1, NEURL1-AS1, NEURL2, NEXN-AS1, NF1, NF2, NFAT5,
NFE2, NFE2L2, NFE4, NFIB, NFIC, NFIL3, NFIX, NFKB1, NFKBIA, NFKBID, NFKBIE, NFKBIL1, NFKBIZ, NFRKB, NFS1, NFX1, NFYC, NGEF, NGFR, NGLY1, NGRN, NHEJ1, NHERF2, NIBAN1, NIBAN2,
NIF3L1, NINJ2, NINL, NIP7, NIPAL1, NKAIN2, NKIRAS1, NKPD1, NLE1, NLGN1-AS1, NLK, NLN, NLRP14, NLRP6, NME1, NME1-NME2, NME3, NME7, NMNAT2, NMRAL1, NMT1, NNMT, NOL11, NOL12, NOL4L,
NOLC1, NOM1, NOP10, NORAD, NOS3, NOX4, NOX5, NOXA1, NPAS1, NPAS2, NPAS3, NPC1, NPIPB8, NPL, NPLOC4, NPTN, NQO1, NQO1-DT, NQO2, NR1D1, NR2C2, NR2C2AP, NR2E3, NR2F1, NR2F2,
NR2F2-AS1, NR3C1, NRAS, NRBP1, NRDC, NREP, NRG1, NRK, NRP1, NRP2, NRSN2-AS1, NSD2, NSFL1C, NSL1, NSMAF, NSMCE1, NSMCE1-DT, NSUN5, NSUN6, NT5C2, NT5C3A, NT5DC3, NTHL1, NTM, NTNG1,
NTRAS, NUAK1, NUAK2, NUCB2, NUCKS1, NUCKS1P1, NUDCD2, NUDCD3, NUDT18, NUDT22, NUDT3, NUDT9, NUF2, NUMA1, NUMBL, NUP153, NUP188, NUP210, NUP210L, NUP43, NUP50, NUP54, NUP93, NUP93-DT, NUP98,
NUS1, NUTF2P6, NUTM1, NWD1, NXN, NXPE3, NXPH3, NYAP1, OBSL1, OCIAD1, ODAD1, ODAPH, ODR4, OGFOD3, OGT, OIP5-AS1, OLMALINC, OMA1, OOSP1P1, OPA1, OPA3, OPLAH, OPN4, OR10J6P, OR4K17,
OR51A6P, OR56B3P, OR7C2, OR7E14P, OR9G1, ORAI2, ORMDL1, OSBPL10, OSBPL1A, OSBPL5, OSBPL7, OSBPL8, OSER1, OSER1-DT, OSGIN1, OSMR, OSR2, OST4, OTOGL, OTOP2, OTUD7B, OTX1, OVOS2P, OXA1L, OXA1L-DT,
OXCT1, OXR1, OXSM, OXSR1, P2RX5, P2RY6, P3H3, P3H4, P4HA2, P4HTM, PABIR3, PACRG, PACSIN1, PACSIN2, PADI4, PAEPP1, PAFAH2, PAIP2, PAK1, PAK1IP1, PALD1, PALLD, PALM2, PALMD, PALS1,
PAM, PAMR1, PAOX, PAPLN, PAPSS2, PAQR3, PARAIL, PARD3, PARD6B, PARK7, PARL, PARN, PARP10, PARP12, PARP16, PARP2, PAWR, PAWRP1, PAX6, PAX8, PBRM1, PBX1, PCAT19, PCBD2, PCBP1-AS1,
PCBP2, PCBP3, PCBP4, PCCA, PCDH7, PCDH9, PCDHA13, PCGF1, PCGF5, PCID2, PCIF1, PCMT1, PCNX2, PCSK5, PDAP1, PDCD1LG2, PDCD2P1, PDCL, PDE11A, PDE2A, PDE4A, PDE4B, PDE4D, PDE4D-AS1, PDE6D,
PDE7A, PDE7B-AS1, PDGFA, PDGFC, PDGFRB, PDHX, PDIK1L, PDK2, PDLIM1, PDLIM3, PDLIM4, PDLIM5, PDLIM7, PDP1, PDPK1, PDS5A, PDSS2, PDXK, PDZD2, PDZD9, PDZPH1P, PECAM1, PERP, PES1, PET117,
PEX1, PEX12, PEX14, PEX3, PEX5, PFKFB4, PFKP, PFN1, PGAP3, PGBD3P1, PGBD3P2, PGK1, PGM1, PGM2L1, PGR, PHACTR1, PHACTR4, PHC1, PHF1, PHF12, PHF19, PHF23, PHF24, PHF8, PHIP,
PHLDA1, PHLDA2, PHLDB1, PHTF1, PHYHIP, PI4KA, PICSAR, PIDD1, PIGC, PIGL, PIGW, PIK3AP1, PIK3C2G, PIK3C3, PIK3CD, PIK3CD-AS2, PIK3IP1, PIK3R3, PIM3, PIMREG, PINX1, PIP4P1, PIP4P2, PIP5K1A, PIP5K1C,
PIPOX, PIR, PISD, PITHD1, PITPNC1, PITPNM1, PITPNM2, PITRM1, PITX1-AS1, PIWIL2, PKD1L2, PKIB, PKIG, PKM, PKP3, PKP4, PKP4-AS1, PLA2G4C, PLA2G6, PLAA, PLAAT5, PLAC8, PLAC9, PLAGL2, PLAT,
PLAU, PLAUR, PLB1, PLCB3, PLCG1, PLCXD2, PLD1, PLD6, PLEC, PLEKHA2, PLEKHA4, PLEKHA7, PLEKHA8, PLEKHB2, PLEKHG1, PLEKHG2, PLEKHG4, PLEKHG4B, PLEKHG5, PLEKHJ1, PLEKHM1, PLEKHM3, PLEKHO1, PLG, PLGRKT,
PLIN2, PLIN3, PLK1, PLK2, PLK3, PLOD2, PLOD3, PLP2, PLPP3, PLS1, PLSCR1, PLSCR2, PLXDC1, PLXNA4, PLXNB2, PLXND1, PMCH, PMEL, PMFBP1, PML, PMPCA, PMS1, PNISR, PNKD, PNKP,
PNMT, PNP, PNPLA2, PNPLA6, PNPLA8, PNRC1, PNRC2, POC5, POFUT1, POFUT3, POLA2, POLD2, POLD4, POLDIP2, POLDIP3, POLE, POLE3, POLG, POLG-DT, POLH, POLL, POLR1A, POLR1E, POLR1G, POLR1H,
POLR1HASP, POLR2B, POLR2F-AS1, POLR2J4, POLR2M, PON2, POR, POU2F3, PPA2, PPARG, PPCDC, PPDPF, PPFIBP2, PPIA, PPIAP30, PPIG, PPIL3, PPIL6, PPIP5K2, PPM1A, PPM1D, PPM1K, PPM1K-DT, PPP1CC, PPP1R11,
PPP1R12B, PPP1R12C, PPP1R13B, PPP1R13L, PPP1R14B, PPP1R14B-AS1, PPP1R15A, PPP1R15B, PPP1R18, PPP1R27, PPP1R37, PPP1R3C, PPP1R3E, PPP1R42, PPP1R8, PPP1R9A-AS1, PPP1R9B, PPP2CB, PPP2R1B, PPP2R2A, PPP2R2C, PPP2R2D, PPP2R5B, PPP3CA, PPP4R3B,
PPP4R3B-DT, PPP5D1P, PPP6C, PPP6R1, PPP6R3, PPT1, PRC1, PRCD, PRCP, PRDM10, PRDM11, PRDM15, PRDX1, PRDX5, PRECSIT, PRELID2, PRELID3A, PREP, PRICKLE2-AS3, PRIM2, PRKAB2, PRKACA, PRKAG2, PRKCA, PRKCE,
PRKCH, PRKCI, PRKCQ, PRKCQ-AS1, PRKCZ, PRKDC, PRKG1-AS1, PRKG2-AS1, PRLR, PRMT1, PRMT2IP, PRMT3, PRMT5, PRMT5-DT, PRMT9, PRNP, PROB1, PROSER2, PROSER3, PROX2, PRP4K, PRPF18, PRPF31, PRPF38B, PRPF40A,
PRPF40B, PRPSAP1, PRR11, PRR13, PRR16, PRR3, PRR7, PRRC1, PRRC2A, PRSS2, PRSS21, PRSS27, PRSS36, PRSS37, PRSS3P1, PRUNE1, PSAP, PSAT1, PSD, PSD3, PSD3-AS1, PSEN1, PSEN2, PSMA5, PSMB11,
PSMC3, PSMC4, PSMC6, PSMD1, PSMD11, PSMD2, PSMD3, PSMD9, PSME1, PSME2P3, PSME3, PSME4, PSMF1, PSMG4, PSORS1C1, PSTK, PSTPIP2, PTCD1, PTCH1, PTEN, PTER, PTGER1, PTGER4, PTGFR, PTGR2,
PTH1R, PTK2, PTK2B, PTMA, PTP4A1, PTPA, PTPN1, PTPN14, PTPN21, PTPN22, PTPN23, PTPN23-DT, PTPN3, PTPN7, PTPRF, PTPRG, PTPRH, PTPRK, PTPRM, PTPRN, PTPRO, PTPRS, PTRH1, PTRH2, PTTG1,
PUDP, PUF60, PUM2, PURA, PURB, PUS3, PVT1, PWWP2A, PWWP3A, PXK, PXMP2, PXN, PXN-AS1, PXT1, PYGL, PYGM, PYM1, PYY, QPCTL, QRICH1, QSOX1, QTMAN, RAB11A, RAB11B, RAB11FIP5,
RAB13, RAB17-DT, RAB1A, RAB27B, RAB30, RAB30-DT, RAB31, RAB34, RAB39B, RAB3D, RAB4B, RAB5B, RAB5IF, RAB6A, RAB7A, RAB7B, RAB8A, RABAC1, RABGAP1L, RABGGTB, RABL6, RACK1, RAD1, RAD23A, RAD51B,
RAD52, RAD54B, RAET1E, RAET1L, RAF1, RAI1, RAI14, RALB, RALGDS, RALGPS1, RALY, RAN, RANBP1, RANBP17, RANBP6, RANBP9, RAP1A, RAP2B, RAPGEF1, RAPGEF3, RAPGEF5, RAPGEFL1, RAPH1, RARA, RASA2,
RASD1, RASGEF1C, RASGRP3, RASIP1, RASL10B, RASSF2, RASSF8, RBBP4, RBBP5, RBBP6, RBL1, RBL2, RBM11P1, RBM15B, RBM17, RBM25, RBM27, RBM27-POU4F3, RBM28, RBM39, RBM6, RBM7, RBMS1, RBMS2, RBMXL1,
RBP4, RBPJ, RBSN, RC3H1, RC3H1-DT, RCAN1, RCAN2, RCBTB1, RCBTB2, RCC1, RCOR3, RDH10-AS1, RDH12, RDH13, RDH5, RDUR, RDX, RECK, REEP5, RELA, RELCH, RELL1, RELN, REPIN1, RERE,
RESF1, RETREG2, REV1, REV3L, REXO2, REXO4, RFC4, RFC5, RFESD, RFFL, RFT1, RFX1, RFX2, RFXANK, RGL2, RGS20, RGS3, RGS5, RGS9, RHBDD3, RHBDF1, RHEB, RHOA, RHOBTB2, RHOBTB2-AS1,
RHOBTB3, RHOC, RHOG, RHOQ, RHOT1, RHOT2, RHOXF1-AS1, RHPN2, RIC8B, RIF1, RIIAD1, RILP, RIMKLA, RIMOC1, RIN1, RIPK2, RLF, RMC1, RMDN2, RMDN3, RMND1, RN7SK, RN7SKP11, RN7SKP110, RN7SKP123,
RN7SKP168, RN7SKP190, RN7SKP192, RN7SKP193, RN7SKP235, RN7SKP241, RN7SKP91, RN7SL1, RN7SL2, RN7SL208P, RN7SL241P, RN7SL26P, RN7SL299P, RN7SL30P, RN7SL346P, RN7SL418P, RN7SL41P, RN7SL446P, RN7SL454P, RN7SL472P, RN7SL569P, RN7SL606P, RN7SL635P, RN7SL672P, RN7SL738P,
RN7SL757P, RN7SL75P, RN7SL854P, RNA5SP131, RNA5SP184, RNA5SP21, RNA5SP22, RNA5SP230, RNA5SP240, RNA5SP241, RNA5SP324, RNA5SP378, RNA5SP38, RNA5SP429, RNA5SP44, RNA5SP493, RNA5SP531, RNA5SP63, RNA5SP85, RNA5SP96, RNASE11, RNASE7, RNASEK, RNASEK-C17orf49, RND1,
RND3, RNF10, RNF11, RNF123, RNF13, RNF14, RNF145, RNF166, RNF17, RNF175, RNF181, RNF182, RNF183, RNF19A, RNF212, RNF212B, RNF214, RNF220, RNF38, RNF39, RNF43, RNF44, RNF6, RNFT2, RNPEPL1,
RNU1-19P, RNU11, RNU12, RNU2-12P, RNU2-17P, RNU2-24P, RNU2-51P, RNU2-6P, RNU4-1, RNU4-59P, RNU4-73P, RNU4ATAC, RNU5A-1, RNU5A-8P, RNU5B-1, RNU5D-1, RNU5E-1, RNU5E-4P, RNU5F-1, RNU5F-7P, RNU6-1039P, RNU6-1068P, RNU6-1106P, RNU6-1115P, RNU6-1131P,
RNU6-1160P, RNU6-117P, RNU6-1216P, RNU6-1291P, RNU6-169P, RNU6-2, RNU6-218P, RNU6-263P, RNU6-293P, RNU6-29P, RNU6-316P, RNU6-363P, RNU6-369P, RNU6-411P, RNU6-425P, RNU6-470P, RNU6-481P, RNU6-501P, RNU6-554P, RNU6-563P, RNU6-564P, RNU6-566P, RNU6-570P, RNU6-592P, RNU6-681P,
RNU6-707P, RNU6-728P, RNU6-821P, RNU6-863P, RNU6-899P, RNU6-89P, RNU6-927P, RNU6-932P, RNU6-933P, RNU6-951P, RNU6-993P, RNU6ATAC11P, RNU6ATAC32P, RNU7-195P, RNU7-27P, RNU7-80P, RNVU1-15, RNVU1-19, RNVU1-21, RNVU1-3, RNVU1-31, RNVU1-4, RNVU1-6, RNY1, RNY3P11,
RO60, ROBO1, ROBO4, ROCK2, ROMO1, ROR1-AS1, ROR2, RPA3, RPAP3, RPF2P2, RPH3AL, RPIA, RPL10, RPL10A, RPL12, RPL13, RPL13AP27, RPL14, RPL14P3, RPL17, RPL17-C18orf32, RPL17P30, RPL17P33, RPL17P9, RPL18,
RPL21, RPL21P18, RPL22L1, RPL23A, RPL23AP66, RPL23AP77, RPL24, RPL26, RPL26P22, RPL27, RPL27A, RPL29, RPL30P12, RPL31P24, RPL31P25, RPL35, RPL36A, RPL36A-HNRNPH2, RPL36P10, RPL37, RPL38, RPL4, RPL41, RPL5P28, RPL6,
RPL7A, RPL7AP6, RPL7AP60, RPL7AP74, RPL7AP80, RPL7AP83, RPL7L1P8, RPL7P25, RPL7P30, RPLP0, RPLP2, RPN1, RPN2, RPP14, RPP21, RPP30, RPPH1, RPS13, RPS13P4, RPS15, RPS15A, RPS17, RPS18P3, RPS20, RPS20P25,
RPS20P29, RPS20P9, RPS24, RPS26, RPS27AP6, RPS28, RPS29, RPS2P37, RPS3, RPS3P5, RPS4X, RPS5P5, RPS6KA1, RPS6KA4, RPS6P8, RPS7, RPS8, RPS9, RPSAP52, RPTOR, RRAGC, RRAGC-DT, RRAS, RRAS2, RRP1,
RRP36, RSAD1, RSF1, RSL1D1, RSPH3, RSPO2, RSRC1, RSRC2, RSRP1, RTEL1, RTEL1-TNFRSF6B, RTL10, RTL8A, RTN3, RTN4, RTRAF, RTTN, RUBCN, RUFY1, RUNX2, RUSC1, RUSC1-AS1, RUSC2, RUVBL2, RXFP1,
RXRA, RYR3, S100A10, S100A11, S100A12, S100A16, S100A2, S100A3, S100A5, S100A6, S100PBP, S100Z, SAAL1, SACK1A, SACK1G, SACM1L, SAG, SAMD11, SAMD12, SAMD4A, SAMD4B, SAMD7, SAMMSON, SAMSN1, SAP130,
SAP30BP, SAP30BP-AS1, SAR1B, SARAF, SATB2, SAXO2, SAXO5, SBDS, SBK1, SBNO2, SCAF1, SCAI, SCAMP2, SCAMP4, SCARA5, SCARB1, SCARB2, SCARNA16, SCAT8, SCD, SCEL, SCFD1, SCG2, SCMH1, SCML4,
SCN1B, SCN5A, SCN8A, SCNN1D, SCOC, SCUBE1-AS1, SCUBE2, SDC4, SDCBP2-AS1, SDCCAG8, SDE2, SDF2, SDF4, SDHAP2, SDSL, SEC13, SEC14L1, SEC14L2, SEC22B, SEC22C, SEC23B, SEC24A, SEC24B, SEC31A, SEC31B,
SEC62, SEL1L3, SELENOW, SEMA3A, SEMA3B, SEMA3C, SEMA5B, SENP5, SEPSECS, SEPTIN11, SEPTIN2, SEPTIN7, SEPTIN7-DT, SEPTIN7P1, SEPTIN7P12, SEPTIN7P13, SEPTIN7P7, SEPTIN9, SERINC3, SERPINB7, SERPINB8, SERPINE2, SERPINH1, SERTAD2, SERTM2,
SESN1, SESN2, SET, SETBP1, SETD5, SETMAR, SF3A1, SF3A2, SF3A3, SF3B1, SF3B5, SF3B6, SFN, SFPQ, SFT2D3, SFTA1P, SFTA3, SFXN5, SGCZ, SGK1, SGK2, SGMS1, SGMS2, SGO2, SGPL1,
SGPP2, SH2B3, SH2D4A, SH2D5, SH2D6, SH3BP4, SH3D19, SH3GL1, SH3KBP1, SH3PXD2A-AS1, SH3RF1, SH3RF2, SH3TC1, SH3TC2-DT, SHARPIN, SHC1, SHC3, SHC4, SHISAL1, SHKBP1, SHROOM2, SHTN1, SIAH1, SIAH2, SIGLECL1,
SIK3, SIL1, SIN3B, SIRPG, SIRT1, SIRT7, SIX5, SKA2, SKA3, SKAP2, SKI, SKIDA1, SLAMF7, SLAMF9, SLC11A1, SLC11A2, SLC12A1, SLC12A5, SLC12A5-AS1, SLC12A6, SLC12A8, SLC13A4, SLC16A5, SLC16A6, SLC19A1,
SLC19A3, SLC1A3, SLC20A2, SLC22A11, SLC22A23, SLC22A4, SLC22A5, SLC23A1, SLC24A1, SLC24A2, SLC25A1, SLC25A10, SLC25A15, SLC25A16, SLC25A19, SLC25A22, SLC25A23, SLC25A25, SLC25A26, SLC25A28, SLC25A3, SLC25A33, SLC25A37, SLC25A39, SLC25A42,
SLC25A43, SLC25A44, SLC25A45, SLC26A11, SLC26A4, SLC26A6, SLC26A8, SLC28A3-AS1, SLC29A3, SLC2A1-DT, SLC2A12, SLC2A14, SLC30A5, SLC34A1, SLC35A3, SLC35B1, SLC35B2, SLC35B4, SLC35D1, SLC35D4, SLC35E4, SLC35F5, SLC35G2, SLC35H1, SLC36A1,
SLC36A4, SLC37A2, SLC37A3, SLC38A10, SLC38A2, SLC38A2-AS1, SLC38A4-AS1, SLC38A6, SLC38A7, SLC39A10, SLC39A13, SLC39A14, SLC39A3, SLC3A2, SLC41A1, SLC41A2, SLC43A3, SLC44A1, SLC45A4, SLC48A1, SLC49A3, SLC49A4, SLC4A11, SLC4A4, SLC50A1,
SLC51B, SLC60A2P1, SLC66A1, SLC66A2, SLC67A1, SLC6A11, SLC6A4, SLC6A6, SLC6A8, SLC7A11, SLC7A5, SLC7A6, SLC7A8, SLC8A2, SLC8A3, SLC8B1, SLC9A1, SLC9A5, SLC9A8, SLC9B1, SLC9B2, SLCO4A1, SLCO4A1-AS1, SLEAR, SLFN12,
SLFN12L, SLFN5, SLIRP, SLIT2, SLMAP, SLTM, SLU7, SLX4, SLX4IP, SLX9, SMAD1, SMAD3, SMAD3-AS1, SMAD6, SMAD7, SMAGP, SMAP2, SMARCA2, SMARCD1, SMARCD2, SMCHD1, SMCO2, SMCO4, SMG1P3, SMG6,
SMG8, SMIM14, SMIM2-AS1, SMIM36, SMPD2, SMTN, SMURF1, SMYD3, SNAP23, SNAP25, SNAP29, SNAP47, SNAPC3, SNAPC4, SNAPC5, SNCAIP-AS3, SNCG, SND1, SNHG1, SNHG11, SNHG12, SNHG15, SNHG17, SNHG19, SNHG20,
SNHG21, SNHG25, SNHG26, SNHG29, SNHG31, SNHG32, SNHG4, SNORA13, SNORA16A, SNORA26, SNORA49, SNORA50C, SNORC, SNORD104, SNORD114-18, SNORD114-19, SNORD114-20, SNORD114-21, SNORD114-22, SNORD114-23, SNORD114-26, SNORD114-27, SNORD114-28, SNORD114-29, SNORD114-5,
SNORD118, SNORD15A, SNORD15B, SNORD25, SNORD26, SNORD38A, SNORD3J, SNORD46, SNORD48, SNORD54, SNORD55, SNORD58A, SNORD58B, SNORD60, SNORD70, SNORD84, SNORD93, SNRK, SNRNP27, SNRNP35, SNRNP70, SNRPA, SNRPA1, SNRPA1-DT, SNRPD3,
SNRPE, SNTB1, SNUPN, SNX1, SNX12, SNX14, SNX19, SNX2, SNX22, SNX27, SNX29, SNX29P2, SNX8, SNX9, SOCS2, SOCS3, SOCS3-DT, SOCS4, SOCS5, SOD1, SOD2, SORBS1, SORBS2, SORBS3, SORL1,
SOX12, SOX15, SOX2-OT, SOX6, SOX9, SOX9-AS1, SP100, SP140, SP140L, SP6, SPAG4, SPAG5, SPAG7, SPAG9, SPARC, SPARCL1, SPATC1L, SPATS2, SPATS2L, SPCS2, SPDYA, SPDYC, SPEF2, SPG21, SPHK1,
SPHK2, SPI1, SPINK13, SPINK4, SPIRE1, SPMIP8, SPNS1, SPOCD1, SPOP, SPPL2A, SPPL2B, SPRED2, SPRING1, SPRR2D, SPRR3, SPRY2, SPSB1, SPTBN5, SQLE, SQLE-DT, SQSTM1, SRC, SRCIN1, SRD5A3, SRD5A3-AS1,
SREBF1, SRF, SRFBP1, SRGAP1, SRGAP2, SRGAP3, SRI, SRP14-DT, SRP68, SRP72, SRPK1, SRPX2, SRRD, SRRM1, SRRM2, SRRM2-AS1, SRRM3, SRRT, SRSF11, SRSF2, SRSF7, SRXN1, SSBP1, SSBP2, SSBP3,
SSC5D, SSH1, SSMEM1, SSNA1, SSR1, SSR1P2, SSR3, SSTR5, SSTR5-AS1, SSUH2, SSX2IP, ST3GAL5, ST6GALNAC4P1, ST6GALNAC5, ST6GALNAC6, ST7-AS1, ST7-OT4, ST8SIA1, STAB1, STAG1, STAG1-DT, STAG2, STAMBP, STAP2, STARD10,
STARD13, STARD3, STAT3, STAT4, STAT5B, STAT6, STAU1, STAU2, STAU2-AS1, STC2, STIM1, STK10, STK11, STK16, STK3, STK36, STK4, STK4-DT, STK40, STMN1, STMN3, STOM, STOML1, STON2, STPG1,
STRA6, STRADA, STRBP, STRC, STRIP1, STRN4, STT3A, STT3A-AS1, STT3B, STUB1, STUB1-DT, STX16, STX16-NPEPL1, STX17, STX18-AS1, STX1A, STX3, STX6, STXBP1, STXBP3, STXBP5-AS1, SUGCT, SUGCT-AS1, SUGP1, SULF2,
SULT1B1, SULT2B1, SULT6B1, SUMO1, SUMO3, SUN1, SUN2, SUN3, SUPT3H, SUPT4H1, SUSD1, SUSD4, SUV39H2, SVIL, SWAP70, SYAP1, SYBU, SYCP2, SYMPK, SYN1, SYNC, SYNDIG1, SYNE2, SYNJ2, SYNPO,
SYNRG, SYP, SYS1, SYS1-DBNDD2, SYT1, SYT12, SYT17, SYT7, SYTL1, SYTL2, SYVN1, TAB3, TACC1, TACC2, TACC3, TACO1, TADA1, TADA3, TAF13, TAF1B, TAF1D, TAF3, TAF4, TAFAZZIN, TAGLN2,
TAL1, TALDO1, TANC2, TANGO2, TAOK2, TAP2, TARDBP, TARS2, TATDN2, TATDN3, TAX1BP1, TBC1D1, TBC1D10B, TBC1D12, TBC1D13, TBC1D17, TBC1D22A, TBC1D25, TBC1D2B, TBC1D32, TBC1D4, TBC1D5, TBC1D9, TBC1D9B, TBCD,
TBK1, TBL1X, TBL1XR1, TBL3, TBPL1, TBX20, TBX3, TCAM1P, TCEA1, TCEA2, TCEANC, TCF12, TCF4, TCF7, TCIRG1, TCP11, TCP11L2, TCTA, TCTN1, TDP1, TDP2, TEAD1, TEAD4, TEC, TECPR1,
TENM2, TENM3, TENT4A, TENT5B, TEPSIN, TERF1, TERF2, TESC, TESMIN, TET2, TEX10, TEX15, TEX2, TEX26-AS2, TEX38, TEX41, TFAM, TFAP2C, TFAP4, TFDP1, TFDP2, TFDP3, TFE3, TFEB, TFF1,
TFG, TFPI2, TFPT, TFR2, TFRC, TG, TGFB1, TGFB1I1, TGFBI, TGFBR1, TGFBR2, TGIF1, TGILR, TGM5, THADA, THAP12, THAP5, THAP8, THAP9, THAP9-AS1, THEM4, THEM6, THNSL2, THOC1, THOC2,
THSD4, THUMPD1, THUMPD3, THUMPD3-AS1, TIAM1-AS1, TICAM2, TIMM13, TIMM23B-AGAP6, TIMM29, TIMM44, TIMP1, TINAGL1, TINF2, TIPIN, TIPRL, TJAP1, TJP2, TJP3, TK2, TKFC, TKT, TLE3, TLE6, TLK2, TLN1,
TLN2, TLR1, TLR4, TLR6, TM2D1, TM4SF1, TM4SF1-AS1, TM4SF19, TM4SF4, TM7SF3, TM9SF1, TM9SF3, TMA7B, TMBIM1, TMBIM4, TMBIM6, TMC1, TMC6, TMCC1, TMCC2, TMCC3, TMCO2, TMCO6, TMED5, TMED6,
TMED9, TMEM100, TMEM101, TMEM102, TMEM105, TMEM116, TMEM120B, TMEM127, TMEM128, TMEM132A, TMEM134, TMEM143, TMEM144, TMEM147, TMEM147-AS1, TMEM154, TMEM156, TMEM165, TMEM167B, TMEM167B-DT, TMEM179, TMEM179B, TMEM18, TMEM184A, TMEM185B,
TMEM187, TMEM200B, TMEM205, TMEM209, TMEM219, TMEM222, TMEM234, TMEM237, TMEM242, TMEM245, TMEM248, TMEM25, TMEM253, TMEM259, TMEM260, TMEM35A, TMEM37, TMEM39B, TMEM41A, TMEM41B, TMEM50B, TMEM59, TMEM63A, TMEM63B, TMEM69,
TMEM91, TMEM97, TMEM97P1, TMEM9B, TMIGD3, TMOD3, TMPO-AS1, TMPPE, TMPRSS11F, TMSB4X, TMT1B, TNC, TNFAIP1, TNFAIP3, TNFAIP6, TNFAIP8, TNFRSF10B, TNFRSF10B-AS1, TNFRSF19, TNFRSF1A, TNFRSF21, TNFRSF8, TNFRSF9, TNIK, TNIP1,
TNIP2, TNK2, TNKS, TNKS2-DT, TNNI3K, TNPO1, TNPO2, TNPO3, TNRC6B, TNRC6C, TNS1, TNS4, TNXB, TOB2, TOMM22, TOP1MT, TOPORS, TOR1AIP1, TOR4A, TP53, TP53TG5, TPD52L1, TPD52L2, TPGS2, TPI1P2,
TPK1, TPM3P9, TPM4, TPP1, TPR, TPRA1, TPRG1, TPRG1L, TPST2, TPT1, TRA2B, TRABD, TRAC, TRAF3IP2, TRAF3IP2-AS1, TRAF4, TRAF7, TRAJ23, TRAJ61, TRAJ7, TRAK1, TRAM1, TRAPPC1, TRAPPC14, TRAPPC3,
TRAPPC6B, TRAPPC8, TRAPPC9, TRAV12-1, TRAV12-2, TRBV12-2, TRBV13, TRBV30, TRCR1, TRD-AS1, TRDMT1, TRG-AS1, TRGV11, TRIB1, TRIDDENT, TRIM16L, TRIM2, TRIM25, TRIM27, TRIM29, TRIM33, TRIM34, TRIM35, TRIM41, TRIM44,
TRIM47, TRIM5, TRIM52, TRIM6, TRIM6-TRIM34, TRIM65, TRIM69, TRIM9, TRIML2, TRIOBP, TRIP4, TRIP6, TRMT1, TRMT112, TRMT13, TRMT2A, TRMT5, TRPC4, TRPC4AP, TRPC6P7, TRPM4, TRPM8, TRPT1, TRPV2, TRPV3,
TSC22D1, TSC22D2, TSC22D4, TSEN54, TSFM, TSG101, TSGA10, TSLIG1, TSLIG3B, TSLIG3C, TSNARE1, TSPAN1, TSPAN10, TSPAN12, TSPAN17, TSPAN19, TSPAN4, TSR1, TSR3, TSSC4, TSSK3, TSSK6, TTC19, TTC23, TTC28,
TTC3, TTC33, TTC36-AS1, TTC39A, TTC39C, TTC7A, TTC7B, TTC9C, TTI2, TTLL11-IT1, TTLL13, TTLL4, TTYH1, TUBA1B, TUBA1C, TUBA4A, TUBAP11, TUBB, TUBB2A, TUBB2B, TUBB3, TUBB4B, TUBB6, TUBD1, TUBGCP3,
TUFT1, TUSC1, TUT1, TUT4, TVP23B, TWSG1, TWSG1-DT, TXK, TXNDC11, TXNIP, TXNRD1, TXNRD1-AS1, TXNRD2, TYSND1, TZMP1, U2SURP, U2SURP-AS1, UACA, UBA1, UBA5, UBAC2, UBALD1, UBALD2, UBAP1, UBASH3B,
UBB, UBC, UBE2B, UBE2D1, UBE2D2, UBE2D3, UBE2E1, UBE2E3, UBE2F, UBE2F-SCLY, UBE2H, UBE2J1, UBE2J2, UBE2L3, UBE2V2, UBE2Z, UBE3B, UBOX5, UBQLN1, UBQLN1-AS1, UBR4, UBXN10, UBXN11, UBXN4, UBXN6,
UCA1, UCHL5, UCKL1, UCN2, UFD1, UFL1, UGDH, UGDH-AS1, UGGT1, UGT1A6, UGT2B7, ULBP3, ULK4, UMPS, UNC13D, UNC5B, UNC5CL, UNK, UNKL, UPP1, UPP2, UQCC4, UQCC6, UQCRBP2, UQCRC2,
UQCRQ, URGCP, URM1, UROS, USF1, USH1G, USP1, USP10, USP12, USP20, USP28, USP3, USP32, USP36, USP38, USP38-DT, USP43, USP47, USP49, USP53, USP54, USP6NL, USP9X, UTP11, UTP25,
UTP3, UTP4, UTP6, UTRN, UTS2B, VAC14, VAMP2, VAPA, VARS1, VARS2, VASP, VAT1, VAV1, VAV2, VAV3, VCPIP1, VEPH1, VEZF1, VGLL4, VILL, VIM, VIM-AS1, VIRMA, VIRMA-DT, VLDLR-AS1,
VMA12, VMP1, VN2R10P, VNN3P, VOPP1, VPS11, VPS13C, VPS13D, VPS18, VPS28, VPS33A, VPS35L, VPS37B, VPS37D, VPS39, VPS41, VPS51, VPS72, VPS9D1, VPS9D1-AS1, VRK3, VSIG10, VSTM4, VTA1, VTRNA1-1,
VTRNA1-2, VTRNA1-3, VWA5A, VWA5B2, VWA7, VWA8, VXN, WAC, WARS1, WASF2, WASH3P, WASHC2A, WASHC2C, WASHC2FP, WDHD1, WDPCP, WDR1, WDR11, WDR11-DT, WDR12, WDR19, WDR25, WDR36, WDR37, WDR45,
WDR55, WDR59, WDR62, WDR64, WDR7, WDR70, WDR82, WDR86, WDTC1, WEE2-AS1, WFDC21P, WHR1, WIPI1, WIZ, WNK4, WNT11, WNT2B, WNT5A, WRAP53, WRNIP1, WSB2, WSCD1, WWC1, WWC2-AS1, WWTR1,
XDH, XIRP2, XK, XKR8, XKRX, XPC, XPNPEP1, XPNPEP2, XPO4, XPO5, XPO6, XPO7, XPOT, XPOTP1, XRCC5, XRRA1, XXYLT1, XYLT1, YAP1, YARS1, YARS2, YBX3, YIF1B, YIPF2, YJU2B,
YPEL3, YPEL4, YPEL5, YTHDC1, YTHDC2, YTHDF2, YWHAE, YWHAG, YWHAH, YWHAQ, YWHAZ, Y_RNA, Z82244.2, Z93241.1, Z94721.1, Z97198.1, Z97205.1, Z99943.1, ZBED5, ZBED8L, ZBP1, ZBTB16, ZBTB17, ZBTB20, ZBTB21,
ZBTB26, ZBTB34, ZBTB35, ZBTB37, ZBTB38, ZBTB4, ZBTB40, ZBTB45, ZBTB47, ZC2HC1C, ZC3H10, ZC3H12A, ZC3H15, ZC3H18, ZC3H4, ZC3H7B, ZC3HAV1L, ZC3HC1, ZCCHC2, ZCCHC4, ZCWPW1, ZDHHC14, ZDHHC17, ZDHHC18, ZDHHC3,
ZEB1, ZEB2, ZEB2-AS1, ZER1, ZFAND1, ZFAND2A, ZFAND2A-DT, ZFAND2B, ZFAND3, ZFAND3-DT, ZFAND5, ZFP36, ZFP36L1, ZFP41, ZFP42, ZFP57, ZFP64, ZFP91, ZFPL1, ZFR, ZFR2, ZFTA, ZFTRAF1, ZIC2, ZKSCAN1,
ZKSCAN7P1, ZMIZ1, ZMYND10, ZMYND11, ZMYND19, ZNF10, ZNF106, ZNF112, ZNF121, ZNF138, ZNF165, ZNF174, ZNF175, ZNF18, ZNF184, ZNF214, ZNF217, ZNF219, ZNF221, ZNF222, ZNF227, ZNF23, ZNF233, ZNF235, ZNF260,
ZNF271P, ZNF274, ZNF276, ZNF276-AS1, ZNF280A, ZNF280D, ZNF292, ZNF3, ZNF321P, ZNF326, ZNF331, ZNF335, ZNF341, ZNF343, ZNF350, ZNF37A, ZNF382, ZNF385D-AS2, ZNF394, ZNF395, ZNF398, ZNF440, ZNF444, ZNF451, ZNF474,
ZNF475, ZNF484, ZNF500, ZNF503, ZNF503-AS2, ZNF512, ZNF524, ZNF526, ZNF543, ZNF546, ZNF554, ZNF562, ZNF56P, ZNF572, ZNF574, ZNF579, ZNF580, ZNF589, ZNF593, ZNF594, ZNF594-DT, ZNF608, ZNF609, ZNF613, ZNF614,
ZNF623, ZNF638, ZNF646, ZNF668, ZNF669, ZNF674, ZNF674-AS1, ZNF695, ZNF697, ZNF70, ZNF702P, ZNF704, ZNF706, ZNF721, ZNF76, ZNF761, ZNF764, ZNF765, ZNF767P, ZNF770, ZNF771, ZNF775, ZNF783, ZNF789, ZNF790,
ZNF792, ZNF8, ZNF8-DT, ZNF8-ERVK3-1, ZNF821, ZNF839, ZNF843, ZNF860, ZNF862, ZNF875, ZNF891, ZNF892, ZNF93, ZNHIT1, ZNRD2, ZNRF3-AS1, ZPLD2P, ZSCAN1, ZSCAN12, ZSCAN16-AS1, ZSCAN21, ZSCAN25, ZSCAN30, ZSCAN31, ZSCAN32,
ZSCAN9, ZSWIM5, ZSWIM7, ZSWIM8, ZWILCH, ZXDB, ZYG11B, ZYX, ZZEF1

Factor: FOSL1 (FOS like 1, AP-1 transcription factor subunit)
